# eukaryotic translation initiation factor 3 complex, eIF3m

Organism: Xenopus tropicalis
Source: Gene Ontology annotations
Aspect: cellular component
Evidence codes: IBA biological aspect of ancestor; IEA electronic annotation

An eukaryotic translation initiation factor 3 complex that contains the PCI-domain protein eIF3m.

Genes annotated directly (4):
- eif3m (eukaryotic translation initiation factor 3 subunit M): part of, IEA
- eif3f (eukaryotic translation initiation factor 3 subunit F): part of, IBA
- eif3a (eukaryotic translation initiation factor 3 subunit A): part of, IBA
- eif3i (eukaryotic translation initiation factor 3 subunit I): part of, IBA

Identifier: GO:0071541
Synonyms: eIF3m-containing eukaryotic translation initiation factor 3 complex
Parent terms: is a eukaryotic translation initiation factor 3 complex
